alternative respiration
Candida tropicalis MYA-3404, Gene Ontology annotations

Alternative respiration pathway consumes oxygen, oxidizes NADH to NAD+ and generates water. During electron flow, proton motive force is diminished resulting in fewer molecules of ATP compared to cytochrome pathway. The pathway is found in plants, algae and some protozoa.

Identifier: GO:0010230
Parent terms: is a aerobic respiration
Aspect: biological process
Evidence codes: IEA electronic annotation

Genes annotated directly: acts upstream of or within, IEA (8):
AOX1 AOX2 CTRG_04539 CWT1 MAC1 RTG1 RTG3 ZCF11
